microRNA set: DONSON
Species: Homo sapiens
Database: miEAA, miRTarBase mature

microRNAs (19):
hsa-miR-548az-5p, hsa-miR-8084, hsa-miR-3941, hsa-miR-340-5p, hsa-miR-193b-3p, hsa-miR-548at-5p, hsa-miR-548t-5p, hsa-miR-26b-5p, hsa-miR-329-3p, hsa-miR-603, hsa-miR-23b-3p, hsa-miR-8485, hsa-miR-5195-5p, hsa-miR-4307, hsa-miR-362-3p, hsa-miR-5089-3p, hsa-miR-1183, hsa-miR-20b-3p, hsa-miR-548n
